microRNA set: GO0043631 rna polyadenylation
Species: Mus musculus
Database: miEAA, miRWalk GO mature

microRNAs (8):
mmu-miR-190a-5p, mmu-miR-149-5p, mmu-miR-340-5p, mmu-miR-301b-3p, mmu-miR-425-5p, mmu-miR-30e-5p, mmu-miR-17-5p, mmu-miR-758-3p
